Organism: Homo sapiens
Source: Enrichr library Descartes Cell Types and Tissue 2021
Set type: marker genes of a cell type
Resource: https://descartes.brotmanbaty.org/bbi/human-gene-expression-during-development/

Genes (281):
ACAT2, ACHE, ACTL6B, ADCYAP1R1, ADD2, ADGRB1, ADRA1A, ALK, AMER2, APC2, ARHGEF35, ARPP21, ASMT, ASTN1, ASTN2, ATCAY, ATP1A3, ATP2B2, B3GAT1, B4GALNT1, BCAN, BHLHE22, BOLA3-DT, CACNA1E, CACNG2,
CACNG3, CACNG7, CADM4, CALN1, CASQ2, CASTOR2, CDH15, CDH6, CDK5R1, CDR1, CELF5, CEND1, CHAT, CHL1, CHRM2, CHRNA3, CHST8, CLVS2, CNGB1, CNR1, CNTN2, CNTN5, CNTNAP4, CNTNAP5, CRABP1,
CSMD1, CSMD2, CTNNA2, CUX2, DAB1, DCX, DGCR5, DGKK, DIO2-AS1, DLGAP1, DLX1, DLX6-AS1, DPF1, DPYSL5, DRAXIN, DSCAM, EEF1A2, ELAVL3, ELOVL2, EML5, ENHO, EPHA3, EPHA5, F11-AS1, F12,
FAIM2, FAM131B, FAM133A, FAM163A, FEZF2, FGF1, FGF13, FITM1, FLJ00104, FOXG1, FRMPD4, FRRS1L, FST, FUT9, FXYD7, GABBR2, GABRA3, GAL, GAP43, GDAP1L1, GFAP, GLRA2, GML, GNG3, GPC6-AS1,
GPM6B, GPR22, GPR85, GPRIN1, GRIA3, GRM1, GRM2, GRM3, GRM5, HAND2-AS1, HCRTR2, HECW1, HECW1-IT1, HS3ST5, HS6ST3, HSPD1P1, HSPD1P11, IGLON5, IL40, JAKMIP1, JPH4, KBTBD11-OT1, KCNB1, KCNF1, KCNH1,
KCNH5, KCNK9, KCNQ3, KIAA1549L, KIF5A, KLHDC8A, KLHL1, KRTAP5-AS1, L1CAM, LGI1, LHX1, LHX2, LINC00609, LINC00693, LINC01551, LRRC37A, LRRC7, MACROD2-AS1, MAP1B, MAPT, MAPT-AS1, MDGA2, MEGF10, MGAT5B, MIR124-1HG,
MIR124-2HG, MIR137HG, MIR9-2HG, MIR9-3HG, MLIP, MLLT11, MMD2, MTND6P21, MYT1L, NCAN, NEFH, NEFL, NEFM, NELL1, NEUROD2, NEUROD6, NGFR, NHLH1, NIM1K, NKAIN1, NKAIN3, NOS1, NPM2, NSG2, NTSR1,
NWD2, NXPH1, OLFM1, OPA1-AS1, OVCH1, PAQR6, PAX6, PCDH19, PCDHA4, PCDHA7, PCDHB15, PCDHGB2, PCOTH, PDIA2, PDZD4, PHACTR3, PHOX2A, PHOX2B, PIRT, PLD5, POU3F2, POU3F3, PPFIA2, PPP2R2B, PRIMA1,
PRPH, PSD2, PTGES3L-AARSD1, PTH, PTPRO, PTPRR, RAB15, RASL10A, RBFOX1, RFX4, RIMS3, RIMS4, RIT2, RN7SL242P, RNF112, RNF182, RNU2-2, RNU6-1099P, RNU6-1237P, RNU6-379P, RNU6-653P, RNU6-96P, RNU6-998P, RORB, RPS3AP26,
SALL3, SATB2, SATB2-AS1, SCRG1, SCRT2, SCUBE1, SEPTIN3, SEZ6, SHD, SHISA9, SHISAL1, SLC10A4, SLC12A1, SLC17A7, SLC18A3, SLC44A5, SLC5A7, SLC6A15, SLC7A14, SMIM45, SNAP91, SNOU13, SNTG1, SOX2-OT, ST8SIA2,
ST8SIA5, STMN2, STMN4, SULT4A1, SYN2, SYNGR3, SYT10, SYT3, TBR1, TLCD3B, TMC2, TMEM130, TMEM132B, TMEM179, TMOD1, TRIM67, TRIM9, TTC9B, TTYH1, TUBB2A, TUBB2B, TUBB3, TUBB4A, UNC5D, VAT1L,
VIP, WFIKKN1, ZBED8, ZCCHC12, ZNF382, ZNG1F

Gene list: Visceral neurons in Lung
